Factor: ZNF397 (zinc finger protein 397)
Species: Homo sapiens
Database: ChIP-Atlas target genes
Method: ChIP-seq peaks within 1 kb of the transcription start site, averaged over public experiments; at most 1,000 genes are listed

Genes ranked by mean peak score (83):
OPLAH, WDR74, DNAJB4, DDAH2, SCRIB, SIRT4, MTRNR2L2, ZAP70, SCAMP3, NDUFAB1, C12orf57, NUP214, PRAME, CUL7, MRPL40, HIRA, BAG6, MCOLN1, WASHC2C, LZTR1, NPAS4, PLD3, C19orf47, GAGE2C, GAGE2B,
GAGE2A, PRKRIP1, KLHL12, MRPL53, NAGLU, RTL10, GNB1L, EXOSC6, H4C3, DHX40, DHPS, TRMO, SUB1, NUP188, DOLK, SUPV3L1, HPS5, GTF2H1, UCKL1, POLR2J3, POLDIP3, GSTA4, VPS33A, STX16, POLD1,
TOP3B, POFUT4, DVL2, TSLIG1, RBBP4, POMZP3, DOLPP1, P4HA1, PPIL2, DNAJC9, H4C11, CCAR2, ATP6V1G1, H2BC5, CHMP2A, MED15, ZNF621, USP28, C6orf47, PPFIA4, PICALM, GNB2, PDF, H1-2, KIAA0513,
PHF1, NBPF1, GP1BB, TRUB2, COQ4, ZNF74, SYNRG, AFF4
